positive regulation of glucose import
Homo sapiens, Harmonizome dataset GO Biological Process Annotations 2015

Any process that activates or increases the frequency, rate or extent of the import of the hexose monosaccharide glucose into a cell or organelle. (Gene Ontology, GO_0046326)

Link: http://amigo.geneontology.org/amigo/term/GO:0046326
Set type: biological process

Genes (31):
- ADIPOQ (adiponectin, C1Q and collagen domain containing)
- ADIPOR2 (adiponectin receptor 2)
- AKT1 (AKT serine/threonine kinase 1)
- AKT2 (AKT serine/threonine kinase 2)
- ARPP19 (cAMP regulated phosphoprotein 19)
- C1QTNF12 (C1q and TNF related 12)
- C1QTNF2 (C1q and TNF related 2)
- C2CD5 (C2 calcium dependent domain containing 5)
- CAPN10 (calpain 10)
- CLTCL1 (clathrin heavy chain like 1)
- CREBL2 (cAMP responsive element binding protein like 2)
- FFAR3 (free fatty acid receptor 3)
- FGF19 (fibroblast growth factor 19)
- FGF21 (fibroblast growth factor 21)
- GPC3 (glypican 3)
- IGF1 (insulin like growth factor 1)
- INS (insulin)
- INSR (insulin receptor)
- IRS1 (insulin receptor substrate 1)
- IRS2 (insulin receptor substrate 2)
- ITLN1 (intelectin 1)
- OGA (O-GlcNAcase)
- PIK3R1 (phosphoinositide-3-kinase regulatory subunit 1)
- PRKCI (protein kinase C iota)
- PRKCZ (protein kinase C zeta)
- PTH (parathyroid hormone)
- PTPN11 (protein tyrosine phosphatase non-receptor type 11)
- RARRES2 (retinoic acid receptor responder 2)
- RHOQ (ras homolog family member Q)
- SLC1A2 (solute carrier family 1 member 2)
- SORBS1 (sorbin and SH3 domain containing 1)
